Disease: Paroxysmal non-kinesigenic dyskinesia
Species: Homo sapiens
Database: Orphanet rare diseases and associated genes
Description: Paroxysmal non-kinesigenic dyskinesia (PNKD) is a form of paroxysmal dyskinesia, characterized by attacks of dystonic or choreathetotic movements precipitated by stress, fatigue, coffee or alcohol intake or menstruation.
Identifier: ORPHA:98810
Parent terms: is a Paroxysmal dyskinesia

Associated genes (2):
- PNKD (PNKD metallo-beta-lactamase domain containing): disease-causing germline mutation(s)
- PRRT2 (proline rich transmembrane protein 2): disease-causing germline mutation(s), PMID:22902309 PMID:22209761 PMID:23398397
